GO term: positive regulation of viral translation
Species: Rattus norvegicus
Database: Gene Ontology annotations
Description: Any process that activates or increases the frequency, rate or extent of viral translation.
Identifier: GO:1904973
Synonyms: positive regulation of viral protein anabolism; positive regulation of viral protein biosynthesis; positive regulation of viral protein biosynthetic process; positive regulation of viral protein formation; positive regulation of viral protein synthesis; up regulation of viral protein anabolism
Parent terms: is a positive regulation of viral process; is a regulation of viral translation
Regulates: positively regulates viral translation
Aspect: biological process
Evidence codes: IEA electronic annotation; ISO sequence orthology

Genes annotated directly (2):
- Atg12 (autophagy related 12): involved in, ISO
- Atg5 (autophagy related 5): involved in, IEA; ISO
